Organism: Homo sapiens
Source: Harmonizome dataset MotifMap Predicted Transcription Factor Targets
Set type: transcription factor
Association: target gene-transcription factor associations predicted using known transcription factor binding site motifs
Measurement: association by computational motif search

Genes (75):
ACBD4 ADGRA2 AKAP4 ALPK1 APOM ATF7IP ATXN2L CCDC102A CFB CLDN2 DAB1 DDX41 DNAI1 DTNB ERC2 ESRRA FAM170A FANCG FBLN1 FCN3 FGF14-AS2 FGF4 FOXS1 FRY GBF1
GOLGA4 GPATCH2 KHDC4 KMT5A KRT10-AS1 L1CAM LEFTY2 LIPE-AS1 LTBR MDK MIR3193 MIR377 MSL1 MXD4 NAAA NPAS2 PAX7 POLG POLR3GL PPM1G PRMT2IP PRRX2 RARB RBMX RELT
RIPPLY1 RPL34 RREB1 RTP3 RXRB SEC24C SELENOI SKIC2 SLC25A25 SLC35B1 SLC39A5 SNORA37 SOAT2 SPEG STK11 SYNGR4 TAOK2 TBC1D22A TFR2 TPCN1 TPM2 TXNRD2 USHBP1 VTA1 ZBTB40

Gene set: NR1H2::RXRA
